combined immunodeficiency due to TBX1 deficiency
Homo sapiens, GenCC gene-disease validity submissions

Identifier: MONDO:0975891

Genes (1):
- TBX1 (T-box transcription factor 1): supportive (autosomal dominant, Orphanet) PMID:17273972
